serotonergic neuron axon guidance
Canis lupus familiaris, Gene Ontology annotations

The chemotaxis process that directs the migration of an axon growth cone of a serotonergic neuron to a specific target site in response to a combination of attractive and repulsive cues.

Identifier: GO:0036515
Synonyms: 5-HT axon guidance; serotonergic axon guidance
Parent terms: is a axon guidance
Child terms with annotated genes: chemoattraction of serotonergic neuron axon (1)
Aspect: biological process
Evidence codes: IEA electronic annotation

Genes annotated directly (1):
- FZD3 (frizzled class receptor 3): involved in, IEA

Further genes annotated to more specific terms (1):
- WNT5A (Wnt family member 5A)
